Organism: Homo sapiens
Source: SynGO

Annotated genes (3):
- ABL2 (ABL proto-oncogene 2, non-receptor tyrosine kinase): PMID 27335408 (intacttissue, 2photon, patchclamp, knockout)
- PFN1 (profilin 1): PMID 26951674 (cultneuron, confocal, patchclamp, rnai)
- BCAN (brevican): PMID 28712654 (cultneuron, hires, wb, generic, generic, knockout, antibody)

Synaptic term: synapse maturation
GO term: GO:0060074
